Acetylcholine release (Ach rele)
Therapeutic Target Database, successful target



Drugs by highest clinical status
Approved: Incobotulinum toxin A (modulator); Abobotulinum toxin A (modulator)
Discontinued in Phase 1: KW-6055 (modulator); HOE-065 (modulator)
